# negative regulation of growth of unicellular organism as a thread of attached cells (GO:0070785)

Organism: Saccharomyces cerevisiae
Source: YeastEnrichr library GO Biological Process 2018
Set type: genes annotated to a Gene Ontology biological process

Genes (10):
- DIG1 (Dig1p)
- DIG2 (Dig2p)
- FKH1 (forkhead family transcription factor FKH1)
- FKH2 (forkhead family transcription factor FKH2)
- IME4 (mRNA (N6-adenosine)-methyltransferase)
- MUM2 (Mum2p)
- NRG1 (transcriptional regulator NRG1)
- NRG2 (Nrg2p)
- SIP4 (Sip4p)
- SLZ1 (Slz1p)
